lysine degradation II
Mus musculus, MouseCyc, ConsensusPathDB

Genes (4):
- Aass (aminoadipate-semialdehyde synthase)
- Aadat (aminoadipate aminotransferase)
- Ogdh (oxoglutarate (alpha-ketoglutarate) dehydrogenase (lipoamide))
- Sccpdh (saccharopine dehydrogenase (putative))
